# response to vitamin B6 (GO:0034516)

Organism: Mus musculus
Source: miEAA, GO Annotations indirect mature

microRNAs (6):
- mmu-miR-5101
- mmu-miR-223-3p
- mmu-miR-122-5p
- mmu-miR-155-5p
- mmu-miR-741-3p
- mmu-miR-194-5p
